Organism: Homo sapiens
Source: Harmonizome dataset COMPARTMENTS Text-mining Protein Localization Evidence Scores
Set type: cellular component
Association: protein-cellular component associations from automated text-mining of biomedical literature
Measurement: association by text-mining

Genes (61):
- ATG4C (autophagy related 4C cysteine peptidase)
- WIPI2 (WD repeat domain, phosphoinositide interacting 2)
- ATG9B (autophagy related 9B)
- ADORA2B (adenosine A2b receptor)
- WIPI1 (WD repeat domain, phosphoinositide interacting 1)
- CCZ1 (CCZ1 vacuolar protein trafficking and biogenesis associated)
- CCZ1B (CCZ1B vacuolar protein trafficking and biogenesis associated)
- ULK1 (unc-51 like autophagy activating kinase 1)
- CBS (cystathionine beta-synthase)
- RBPJL (recombination signal binding protein for immunoglobulin kappa J region like)
- SCD (stearoyl-CoA desaturase)
- NGLY1 (N-glycanase 1)
- OR10K2 (olfactory receptor family 10 subfamily K member 2)
- ADGRG6 (adhesion G protein-coupled receptor G6)
- OR10T2 (olfactory receptor family 10 subfamily T member 2)
- ATG9A (autophagy related 9A)
- F5 (coagulation factor V)
- ZBTB20 (zinc finger and BTB domain containing 20)
- SGO1 (shugoshin 1)
- ZNF224 (zinc finger protein 224)
- ALDH2 (aldehyde dehydrogenase 2 family member)
- EXTL3 (exostosin like glycosyltransferase 3)
- ATG13 (autophagy related 13)
- FLVCR2 (FLVCR choline and putative heme transporter 2)
- SEC13 (SEC13 homolog, nuclear pore and COPII component)
- HOPX (HOP homeobox)
- NBPF1 (NBPF member 1)
- MGP (matrix Gla protein)
- MAGEA3 (MAGE family member A3)
- MTHFR (methylenetetrahydrofolate reductase)
- ADORA1 (adenosine A1 receptor)
- LIF (LIF interleukin 6 family cytokine)
- HPD (4-hydroxyphenylpyruvate dioxygenase)
- ADO (2-aminoethanethiol dioxygenase)
- ITGA2 (integrin subunit alpha 2)
- JAK2 (Janus kinase 2)
- PLAT (plasminogen activator, tissue type)
- RGN (regucalcin)
- STX5 (syntaxin 5)
- ADA (adenosine deaminase)
- SEC24B (SEC24 homolog B, COPII component)
- PREP (prolyl endopeptidase)
- PROS1 (protein S)
- CEL (carboxyl ester lipase)
- IHH (Indian hedgehog signaling molecule)
- INS (insulin)
- HAND2 (heart and neural crest derivatives expressed 2)
- IRF6 (interferon regulatory factor 6)
- LDB3 (LIM domain binding 3)
- GDF5 (growth differentiation factor 5)
- ATG12 (autophagy related 12)
- RBPJ (recombination signal binding protein for immunoglobulin kappa J region)
- PIK3C3 (phosphatidylinositol 3-kinase catalytic subunit type 3)
- GP2 (glycoprotein 2)
- IMMT (inner membrane mitochondrial protein)
- CD83 (CD83 molecule)
- ACTB (actin beta)
- PIGA (phosphatidylinositol glycan anchor biosynthesis class A)
- ACTG1 (actin gamma 1)
- ANXA1 (annexin A1)
- GJA1 (gap junction protein alpha 1)

Gene set: cvt complex
A protein complex that is involved in the CVT pathway. In budding yeast, the CVT complex consists of multimers of preApe1p. (Gene Ontology, GO_0034270)
